Relations of Homo sapiens TULP1 in MSigDB transcription factor motif sets, through Pathway Commons

TULP1 has its expression controlled by CRX; PITX2.